Gene list: siglec11
Organism: Homo sapiens
Source: Harmonizome dataset GeneRIF Biological Term Annotations
Set type: biological term
Association: gene-biological term associations from literature-supported statements describing functions of genes
Measurement: association by literature curation
sialic acid binding Ig-like lectin 11. This gene encodes a member of the sialic acid-binding immunoglobulin-like lectin family. These cell surface lectins are characterized by structural motifs in the immunoglobulin (Ig)-like domains and sialic acid recognition sites in the first Ig V set domain. This family member mediates anti-inflammatory and immunosuppressive signaling. Multiple transcript variants encoding different isoforms have been found for this gene. [provided by RefSeq, Oct 2011] (NCBI Entrez Gene Database, 114132)

Genes (4):
PTPN11, SIGLEC11, PTPN6, SIGLEC16
